Organism: Escherichia coli K-12
Source: Gene Ontology annotations
Aspect: biological process
Evidence codes: IDA direct assay

Genes annotated directly (1):
- hdhA (7-alpha-hydroxysteroid dehydrogenase): involved in, IDA PMID:2007545

GO term: bile acid catabolic process
The chemical reactions and pathways resulting in the breakdown of bile acids, any of a group of steroid carboxylic acids occurring in bile.
Identifier: GO:0030573
Synonyms: bile acid breakdown; bile acid catabolism; bile acid degradation
Parent terms: is a bile acid metabolic process; is a monocarboxylic acid catabolic process
